# negative regulation of macroautophagy

Organism: Caenorhabditis elegans
Source: Gene Ontology annotations
Aspect: biological process
Evidence codes: IBA biological aspect of ancestor

Any process that stops, prevents, or reduces the frequency, rate or extent of macroautophagy.

Genes annotated directly (2):
- let-363 (Target of rapamycin homolog): involved in, IBA
- smg-1 (Serine/threonine-protein kinase smg-1): involved in, IBA

Further genes annotated to more specific terms (4):
epg-4, epg-2, epg-5, epg-3

Identifier: GO:0016242
Synonyms: down regulation of macroautophagy; down-regulation of macroautophagy; downregulation of macroautophagy; negative regulation of starvation-induced autophagy
Parent terms: is a negative regulation of autophagy; is a regulation of macroautophagy
Regulates: negatively regulates macroautophagy
Child terms with annotated genes: negative regulation of autophagosome assembly (4)
